# 17224074-Table1

Organism: Homo sapiens
Source: Harmonizome dataset GeneSigDB Published Gene Signatures
Set type: PubMedID
Association: gene-PubMedID associations by PubMedID of publication reporting gene signature
Measurement: association by data aggregation

Genes (13):
- CAV1 (caveolin 1)
- CDH1 (cadherin 1)
- ESR1 (estrogen receptor 1)
- FBXW7 (F-box and WD repeat domain containing 7)
- FOXA1 (forkhead box A1)
- FOXC1 (forkhead box C1)
- FZD7 (frizzled class receptor 7)
- MYBL2 (MYB proto-oncogene like 2)
- PIN1 (peptidylprolyl cis/trans isomerase, NIMA-interacting 1)
- RB1CC1 (RB1 inducible coiled-coil 1)
- RERG (RAS like estrogen regulated growth inhibitor)
- TP53I3 (tumor protein p53 inducible protein 3)
- XBP1 (X-box binding protein 1)

Study: PMID:17224074
Link: http://genesigdb.org/genesigdb/signaturedetail.jsp?signatureId=17224074-Table1
